Organism: Sus scrofa
Source: Gene Ontology annotations
Aspect: biological process
Evidence codes: IEA electronic annotation

Genes annotated directly (1):
- DNAJA1 (DnaJ heat shock protein family (Hsp40) member A1): involved in, IEA

GO term: negative regulation of nitrosative stress-induced intrinsic apoptotic signaling pathway
Any process that stops, prevents or reduces the frequency, rate or extent of intrinsic apoptotic signaling pathway in response to nitrosative stress.
Identifier: GO:1905259
Synonyms: down regulation of intrinsic apoptotic signaling pathway in response to nitrosative stress; down regulation of nitrosative stress-induced intrinsic apoptotic signaling pathway; down-regulation of intrinsic apoptotic signaling pathway in response to nitrosative stress; down-regulation of nitrosative stress-induced intrinsic apoptotic signaling pathway; downregulation of intrinsic apoptotic signaling pathway in response to nitrosative stress; downregulation of nitrosative stress-induced intrinsic apoptotic signaling pathway
Parent terms: is a regulation of nitrosative stress-induced intrinsic apoptotic signaling pathway; is a negative regulation of intrinsic apoptotic signaling pathway
Regulates: negatively regulates intrinsic apoptotic signaling pathway in response to nitrosative stress
